Organism: Xenopus tropicalis
Source: Alliance of Genome Resources disease annotations
Evidence codes: IEA electronic annotation

Associated genes (8):
- tp53 (tumor protein p53): implicated via orthology, IEA based on p53 (Dme)
- LOC100490385 (glutathione S-transferase P 1): implicated via orthology, IEA based on GSTP1 (Hsa)
- casp2 (caspase 2): implicated via orthology, IEA based on Dronc (Dme)
- tp63 (tumor protein p63): implicated via orthology, IEA based on p53 (Dme)
- slco1b3 (solute carrier organic anion transporter family member 1B3): marker via orthology, IEA based on SLCO1B3 (Hsa)
- bok (BCL2 family apoptosis regulator BOK): implicated via orthology, IEA based on Debcl (Dme)
- tp73 (tumor protein p73): implicated via orthology, IEA based on p53 (Dme)
- LOC101730710 (glutathione S-transferase P 1): implicated via orthology, IEA based on GSTP1 (Hsa)

Further genes annotated to more specific terms (2):
- dnaaf1 (dynein axonemal assembly factor 1)
- myd88 (myeloid differentiation primary response 88)

Disease: testicular cancer
A male reproductive system cancer that is located in the testicles.
Identifier: DOID:2998
Synonyms: cancer of testis; cancer of the testes; childhood neoplasm of the testis; malignant tumor of testis; pediatric testicular neoplasm; testicular cancers
Parent terms: is a endocrine gland cancer; is a male reproductive organ cancer; is a Testicular Neoplasms
Child terms with annotated genes: testicular lymphoma (1); testicular germ cell cancer (1)
